PMC4800317 F5
Homo sapiens, Enrichr library PFOCR Pathways 2023

Study: PMC4800317
Set type: genes read from a pathway figure of a published paper
Resource: https://pfocr.wikipathways.org/

Genes (13):
BCL10, MALT1, TOLLIP, TRADD, CARD11, TRAF6, MYD88, TRAF5, TIRAP, BCR, IRAK4, IRAK1, TRAF2
